WARS1 (Homo sapiens): relations recorded in curated interaction databases

WARS1 interacts with AARS1 (BioGRID) [PMID 22863883]; ABCE1 (BioGRID) [PMID 35831314]; ACLY (BioGRID) [PMID 35831314]; ACOT9 (BioGRID) [PMID 35831314]; ACSS2 (BioGRID) [PMID 26344197]; ADSL (BioGRID) [PMID 22863883]; AGR2 (BioGRID) [PMID 30575818]; ALDH1B1 (BioGRID) [PMID 35831314]; ALDH9A1 (BioGRID) [PMID 35831314]; APP (BioGRID) [PMID 21832049]; ARHGAP17 (BioGRID) [PMID 35831314]; ATG16L1 (BioGRID) [PMID 30196744]; ATG5 (BioGRID) [PMID 33024031]; ATP5F1A (BioGRID) [PMID 35831314]; ATP5F1B (BioGRID) [PMID 35831314]; BAG5 (BioGRID) [PMID 32850835]; BAP1 (BioGRID) [PMID 35446349]; BIRC3 (BioGRID) [PMID 30948266]; CALU (BioGRID) [PMID 22863883]; CAP1 (BioGRID) [PMID 35831314]; CAPZA1 (BioGRID) [PMID 35831314]; CAPZB (BioGRID) [PMID 35831314]; CCDC22 (BioGRID) [PMID 26344197]; CCT3 (BioGRID) [PMID 26344197]; CCT8 (BioGRID) [PMID 35831314].
WARS1 interacts with CD81 (BioGRID) [PMID 23463506]; CDA (BioGRID) [PMID 26344197]; CDC34 (BioGRID) [PMID 22863883]; CDH5 (IntAct/DIP) [PMID 20010843]; CDK2AP2 (IntAct/HPRD) [PMID 16169070]; CEP41 (BioGRID) [PMID 26344197]; CFTR (IntAct) [PMID 26618866, 36012204]; CPOX (BioGRID) [PMID 35831314]; CSDE1 (BioGRID) [PMID 35831314]; CTNNA1 (BioGRID) [PMID 35831314]; CTPS2 (BioGRID) [PMID 22863883]; CTSD (BioGRID) [PMID 26344197]; CUL2 (BioGRID) [PMID 35831314]; CUL4B (BioGRID) [PMID 35831314]; CYLD (BioGRID) [PMID 27591049]; DARS1 (BioGRID) [PMID 35831314]; DCAF13 (IntAct/BioGRID) [PMID 21900206]; DDA1 (IntAct/BioGRID) [PMID 20562859]; DDB1 (BioGRID) [PMID 35831314]; DIAPH1 (BioGRID) [PMID 35831314]; DNM2 (BioGRID) [PMID 35831314]; DNMT3B (IntAct/BioGRID) [PMID 21900206]; DSCAM (IntAct) [PMID 35914814]; DUSP13A (BioGRID) [PMID 27432908]; DUSP13B (BioGRID) [PMID 27432908].
WARS1 interacts with EEF1A1 (BIND/HPRD) [PMID 11829477]; EHD1 (BioGRID) [PMID 22863883, 26344197]; EHD4 (BioGRID) [PMID 26344197]; EIF4B (BioGRID) [PMID 35831314]; EIF4G1 (BioGRID) [PMID 35831314]; ELOB (BioGRID) [PMID 35831314]; ENG (IntAct/BioGRID) [PMID 31540324]; EZH2 (BioGRID) [PMID 36517590]; FBXW11 (BioGRID) [PMID 25515538]; FKBP9 (BioGRID) [PMID 22863883]; FLNB (BioGRID) [PMID 35831314]; FLNC (BioGRID) [PMID 35831314]; GANAB (BioGRID) [PMID 35831314]; GART (BioGRID) [PMID 22939629]; GBF1 (BioGRID) [PMID 31519766]; GET4 (BioGRID) [PMID 35831314]; GLS (BioGRID) [PMID 35831314]; GMDS (BioGRID) [PMID 35831314]; GNPDA1 (BioGRID) [PMID 22863883]; GTF2I (BioGRID) [PMID 22863883, 35831314]; GTF3C4 (BioGRID) [PMID 22863883]; HARS1 (BioGRID) [PMID 26344197]; HERC4 (BioGRID) [PMID 22863883]; HIP1R (BioGRID) [PMID 26344197]; HNRNPDL (BioGRID) [PMID 35831314].
WARS1 interacts with HNRNPH1 (BioGRID) [PMID 35831314]; HNRNPK (BioGRID) [PMID 35831314]; HNRNPL (BioGRID) [PMID 35831314]; HNRNPM (BioGRID) [PMID 35831314]; HSD17B12 (BioGRID) [PMID 26344197]; HSPA5 (BioGRID) [PMID 36042349]; HSPA9 (BioGRID) [PMID 35831314]; ISG15 (BioGRID) [PMID 16009940, 33024031]; JUN (IntAct) [PMID 25609649]; KPNA2 (BioGRID) [PMID 26344197]; KTN1 (BioGRID) [PMID 22863883]; LCOR (IntAct) [PMID 35914814]; LIG4 (BioGRID) [PMID 22990118]; LINC01554 (BioGRID) [PMID 30809309]; LRRK2 (IntAct) [PMID 31046837]; MAPKAPK3 (BioGRID) [PMID 35831314]; MAPT (IntAct) [PMID 35063084]; MDH2 (IntAct/BioGRID/HPRD) [PMID 16169070]; MTA2 (IntAct/BioGRID) [PMID 31980649]; MTMR14 (BioGRID) [PMID 28675297]; MTMR7 (BioGRID) [PMID 28675297]; MVB12A (BioGRID) [PMID 26344197]; MVK (BioGRID) [PMID 35831314]; MYC (BioGRID) [PMID 29467282]; NAA40 (BioGRID) [PMID 33916271].
WARS1 interacts with NDN (IntAct/BioGRID) [PMID 32529326]; NEK7 (IntAct/BioGRID) [PMID 32707033]; NEURL4 (IntAct) [PMID 29426014]; NIPSNAP2 (BioGRID) [PMID 20562859]; NME1 (BioGRID) [PMID 35831314]; NME2 (BioGRID) [PMID 31980649]; NR2C2 (BioGRID) [PMID 30463901]; NT5C2 (BioGRID) [PMID 22863883]; NTRK1 (BioGRID) [PMID 25921289]; NUCB1 (BioGRID) [PMID 22863883]; NUDT3 (BioGRID) [PMID 35831314]; OGT (BioGRID) [PMID 32994395]; OPTN (BioGRID) [PMID 33545068]; PAICS (BioGRID) [PMID 35831314]; PARP1 (BioGRID) [PMID 35013556]; PCBP1 (BioGRID) [PMID 35831314]; PCNA (BioGRID) [PMID 22863883]; PDIA3 (BioGRID) [PMID 35831314]; PFAS (BioGRID) [PMID 26344197]; PHLPP1 (BioGRID) [PMID 33397691]; PITRM1 (BioGRID) [PMID 35831314]; PLEC (BioGRID) [PMID 35831314]; PLEKHA4 (BioGRID) [PMID 31091453]; PLS3 (BioGRID) [PMID 35831314]; PPA2 (BioGRID) [PMID 35831314].
WARS1 interacts with PPP2R1A (BioGRID) [PMID 35831314]; PRKN (BioGRID) [PMID 35256949, 35509820]; PRNP (IntAct/BioGRID) [PMID 29791485]; PRRC2C (BioGRID) [PMID 35831314]; PSMA3 (BioGRID) [PMID 22079093]; PSMC3 (BioGRID) [PMID 35831314]; PSMC6 (BioGRID) [PMID 35831314]; PSMD12 (BioGRID) [PMID 35831314]; PSMG1 (BioGRID) [PMID 26344197]; PSMG2 (BioGRID) [PMID 26344197]; PTCH1 (BioGRID) [PMID 26885983]; PTPN12 (IntAct/BioGRID) [PMID 31980649]; PYGB (BioGRID) [PMID 35831314]; RABIF (BioGRID) [PMID 26344197]; RAD23A (BioGRID) [PMID 22863883]; RBMX (BioGRID) [PMID 35831314]; RCC2 (BioGRID) [PMID 35831314]; RIGI (BioGRID) [PMID 32513696]; RTRAF (BioGRID) [PMID 26344197]; SARS1 (BioGRID) [PMID 26344197]; SEPTIN9 (BioGRID) [PMID 35831314]; SF3B2 (BioGRID) [PMID 35831314]; SH2D4A (BioGRID) [PMID 35831314]; SH3GLB1 (BioGRID) [PMID 26344197]; SIRT7 (BioGRID) [PMID 22586326].
WARS1 interacts with SMCHD1 (BioGRID) [PMID 26344197]; SNX27 (BioGRID) [PMID 34315543]; SPRTN (BioGRID) [PMID 33567341]; STAU1 (BioGRID) [PMID 36232890]; STIP1 (BioGRID) [PMID 35831314]; TATDN1 (BioGRID) [PMID 26344197]; TERF1 (IntAct/BioGRID) [PMID 21044950]; TGOLN2 (BioGRID) [PMID 35696571]; THOP1 (BioGRID) [PMID 35831314]; TMOD1 (BioGRID) [PMID 26344197]; TRIM25 (BioGRID) [PMID 22939629, 26344197]; TRIM28 (BioGRID) [PMID 29955894]; TRIM67 (BioGRID) [PMID 36215168]; TSG101 (BioGRID) [PMID 26344197]; TUFM (BioGRID) [PMID 35831314]; TWF1 (BioGRID) [PMID 22863883]; TXNDC5 (BioGRID) [PMID 35831314]; U2AF2 (BioGRID) [PMID 26641092]; UBC (BioGRID) [PMID 28190767]; UBE3A (BioGRID) [PMID 29511261]; USP5 (BioGRID) [PMID 22863883]; VPS37B (BioGRID) [PMID 26344197]; XPNPEP1 (BioGRID) [PMID 22863883]; XPO1 (BioGRID) [PMID 35831314]; ZC3H7A (BioGRID) [PMID 30995489].
WARS1 interacts with ZDHHC5 (IntAct) [PMID 31402609]; ZRANB1 (BioGRID) [PMID 35944360].